Organism: Rattus norvegicus
Source: MSigDB C2, Enrichment Map gene sets
Note: members projected from human orthologs

Genes (57):
- Pik3r1 (phosphoinositide-3-kinase regulatory subunit 1)
- Lyn (LYN proto-oncogene, Src family tyrosine kinase)
- Wipf1 (WAS/WASL interacting protein family, member 1)
- Ptpn11 (protein tyrosine phosphatase, non-receptor type 11)
- Akt1 (AKT serine/threonine kinase 1)
- Lat (linker for activation of T cells)
- Pld2 (phospholipase D2)
- Fcer1a (Fc epsilon receptor Ia)
- Map2k1 (mitogen activated protein kinase kinase 1)
- Fyn (FYN proto-oncogene, Src family tyrosine kinase)
- Jun (Jun proto-oncogene, AP-1 transcription factor subunit)
- Mapk8 (mitogen-activated protein kinase 8)
- Itk (IL2-inducible T-cell kinase)
- Map2k7 (mitogen activated protein kinase kinase 7)
- Lcp2 (lymphocyte cytosolic protein 2)
- Pxn (paxillin)
- Mapk3 (mitogen activated protein kinase 3)
- Fcgr2b (Fc gamma receptor 2B)
- Fos (Fos proto-oncogene, AP-1 transcription factor subunit)
- Rela (RELA proto-oncogene, NF-kB subunit)
- Chuk (component of inhibitor of nuclear factor kappa B kinase complex)
- Pla2g1b (phospholipase A2 group IB)
- Ptk2 (protein tyrosine kinase 2)
- Ikbkg (inhibitor of nuclear factor kappa B kinase regulatory subunit gamma)
- Grb2 (growth factor receptor bound protein 2)
- Map3k1 (mitogen-activated protein kinase kinase kinase 1)
- Mapk1 (mitogen activated protein kinase 1)
- Hras (HRas proto-oncogene, GTPase)
- Map2k2 (mitogen activated protein kinase kinase 2)
- Plcg1 (phospholipase C, gamma 1)
- Shc1 (SHC adaptor protein 1)
- S1pr1 (sphingosine-1-phosphate receptor 1)
- Hcls1 (hematopoietic cell specific Lyn substrate 1)
- Pla2g4a (phospholipase A2 group 4A)
- Nfatc2 (nuclear factor of activated T-cells 2)
- Cbl (Cbl proto-oncogene)
- Raf1 (Raf-1 proto-oncogene, serine/threonine kinase)
- Sphk1 (sphingosine kinase 1)
- Ms4a2 (membrane spanning 4-domains A2)
- Map2k4 (mitogen activated protein kinase kinase 4)
- Dok1 (docking protein 1)
- Sos1 (SOS Ras/Rac guanine nucleotide exchange factor 1)
- Ikbkb (inhibitor of nuclear factor kappa B kinase subunit beta)
- Lat2 (linker for activation of T cells family, member 2)
- Fer (FER tyrosine kinase)
- Syk (spleen associated tyrosine kinase)
- Nfkb1 (nuclear factor kappa B subunit 1)
- Plpp1 (phospholipid phosphatase 1)
- Gab2 (GRB2-associated binding protein 2)
- Dusp1 (dual specificity phosphatase 1)
- Pak2 (p21 (RAC1) activated kinase 2)
- Rasa1 (RAS p21 protein activator 1)
- Ptpn13 (protein tyrosine phosphatase, non-receptor type 13)
- Vav1 (vav guanine nucleotide exchange factor 1)
- Prkcb (protein kinase C, beta)
- Btk (Bruton tyrosine kinase)
- Cblb (Cbl proto-oncogene B)

Pathway: PID_FCER1_PATHWAY
